GJB7 (Homo sapiens): relations recorded in curated interaction databases

GJB7 interacts with AHNAK (IntAct/BioGRID) [PMID 28514442]; AHNAK2 (IntAct/BioGRID) [PMID 28514442, 33961781]; AP2A1 (IntAct/BioGRID) [PMID 28514442]; ARVCF (IntAct/BioGRID) [PMID 28514442, 33961781]; C1orf21 (BioGRID) [PMID 33961781]; CCNY (IntAct/BioGRID) [PMID 28514442, 33961781]; CCNYL1 (IntAct/BioGRID) [PMID 28514442, 33961781]; CD109 (IntAct/BioGRID) [PMID 28514442]; CNTN1 (IntAct/BioGRID) [PMID 28514442, 33961781]; CSNK1G3 (IntAct/BioGRID) [PMID 28514442, 33961781]; DLG1 (IntAct/BioGRID) [PMID 28514442]; EEF1A2 (IntAct/BioGRID) [PMID 28514442, 33961781]; EEPD1 (IntAct/BioGRID) [PMID 28514442, 33961781]; EFNA5 (IntAct/BioGRID) [PMID 28514442, 33961781]; EFR3A (IntAct/BioGRID) [PMID 28514442, 33961781]; EFR3B (IntAct/BioGRID) [PMID 28514442]; EPB41L2 (IntAct/BioGRID) [PMID 28514442]; EPHA2 (IntAct/BioGRID) [PMID 28514442]; ERICH5 (IntAct/BioGRID) [PMID 28514442]; FAM171A2 (IntAct/BioGRID) [PMID 28514442, 33961781]; FYN (IntAct/BioGRID) [PMID 28514442]; GAP43 (IntAct/BioGRID) [PMID 28514442, 33961781]; GNAO1 (IntAct/BioGRID) [PMID 28514442, 33961781]; GNAQ (IntAct/BioGRID) [PMID 28514442, 33961781]; GNAZ (IntAct/BioGRID) [PMID 28514442, 33961781].
GJB7 interacts with GNB4 (IntAct/BioGRID) [PMID 28514442]; GPRIN1 (IntAct/BioGRID) [PMID 28514442, 33961781]; GRTP1 (IntAct/BioGRID) [PMID 28514442, 33961781]; HRAS (IntAct/BioGRID) [PMID 28514442]; INA (IntAct/BioGRID) [PMID 28514442]; LYN (BioGRID) [PMID 33961781]; MICAL1 (IntAct/BioGRID) [PMID 28514442, 33961781]; NCKAP1 (IntAct/BioGRID) [PMID 28514442]; NRAS (IntAct/BioGRID) [PMID 28514442]; NRN1 (IntAct/BioGRID) [PMID 28514442, 33961781]; PAG1 (IntAct/BioGRID) [PMID 28514442, 33961781]; PALM (IntAct/BioGRID) [PMID 28514442, 33961781]; PALM3 (IntAct/BioGRID) [PMID 28514442, 33961781]; PPP2R5E (IntAct/BioGRID) [PMID 28514442, 33961781]; PRKAR2B (IntAct/BioGRID) [PMID 28514442, 33961781]; PROCR (IntAct/BioGRID) [PMID 28514442]; PTPRG (IntAct/BioGRID) [PMID 28514442, 33961781]; PYGB (IntAct/BioGRID) [PMID 28514442]; RFTN1 (IntAct/BioGRID) [PMID 28514442, 33961781]; SNAP23 (IntAct/BioGRID) [PMID 28514442]; SVIP (IntAct/BioGRID) [PMID 28514442]; UBTD1 (IntAct/BioGRID) [PMID 28514442, 33961781]; UBTD2 (IntAct/BioGRID) [PMID 28514442]; ULBP2 (IntAct/BioGRID) [PMID 28514442]; ULBP3 (IntAct/BioGRID) [PMID 28514442, 33961781].
GJB7 interacts with WASF2 (IntAct/BioGRID) [PMID 28514442, 33961781]; YAF2 (BioGRID) [PMID 33961781]; YES1 (IntAct/BioGRID) [PMID 28514442]; ZMPSTE24 (IntAct/BioGRID) [PMID 28514442].